Organism: Homo sapiens
Source: Enrichr library Virus-Host PPI P-HIPSTer 2020
Set type: human proteins that interact, or are predicted to interact, with a virus or viral protein
Resource: http://phipster.org/

Genes (24):
- APP (amyloid beta precursor protein)
- ATM (ATM serine/threonine kinase)
- BAG3 (BAG cochaperone 3)
- BRCA1 (BRCA1 DNA repair associated)
- CTNNB1 (catenin beta 1)
- CUL3 (cullin 3)
- EP300 (EP300 lysine acetyltransferase)
- ESR1 (estrogen receptor 1)
- GRB2 (growth factor receptor bound protein 2)
- ITGA4 (integrin subunit alpha 4)
- PSMD1 (proteasome 26S subunit, non-ATPase 1)
- SFN (stratifin)
- SRC (SRC proto-oncogene, non-receptor tyrosine kinase)
- STAT1 (signal transducer and activator of transcription 1)
- STAT3 (signal transducer and activator of transcription 3)
- TRIM28 (tripartite motif containing 28)
- VARS1 (valyl-tRNA synthetase 1)
- VHL (von Hippel-Lindau tumor suppressor)
- YWHAB (tyrosine 3-monooxygenase/tryptophan 5-monooxygenase activation protein beta)
- YWHAE (tyrosine 3-monooxygenase/tryptophan 5-monooxygenase activation protein epsilon)
- YWHAG (tyrosine 3-monooxygenase/tryptophan 5-monooxygenase activation protein gamma)
- YWHAH (tyrosine 3-monooxygenase/tryptophan 5-monooxygenase activation protein eta)
- YWHAQ (tyrosine 3-monooxygenase/tryptophan 5-monooxygenase activation protein theta)
- YWHAZ (tyrosine 3-monooxygenase/tryptophan 5-monooxygenase activation protein zeta)

Gene list: Cercopithecine betaherpesvirus 5 envelope protein UL78 (gene: UL78)
